Organism: Homo sapiens
Source: miEAA, miRWalk GO mature

microRNAs (66):
- hsa-miR-200b-3p
- hsa-miR-9-5p
- hsa-let-7b-5p
- hsa-miR-744-5p
- hsa-miR-15b-5p
- hsa-miR-758-3p
- hsa-miR-1301-3p
- hsa-miR-34a-5p
- hsa-miR-26b-5p
- hsa-miR-125a-5p
- hsa-miR-106b-3p
- hsa-miR-196a-5p
- hsa-miR-378a-3p
- hsa-miR-192-5p
- hsa-miR-126-3p
- hsa-miR-128-3p
- hsa-miR-20b-5p
- hsa-miR-33a-5p
- hsa-miR-26a-5p
- hsa-miR-31-5p
- hsa-miR-122-5p
- hsa-miR-362-3p
- hsa-mir-877
- hsa-miR-769-3p
- hsa-let-7e-5p
- hsa-miR-10a-5p
- hsa-miR-92a-3p
- hsa-miR-200a-3p
- hsa-miR-484
- hsa-let-7c-5p
- hsa-miR-200c-3p
- hsa-miR-205-5p
- hsa-miR-23b-3p
- hsa-miR-16-5p
- hsa-miR-96-5p
- hsa-miR-125b-5p
- hsa-miR-221-3p
- hsa-miR-455-3p
- hsa-miR-429
- hsa-miR-218-5p
- hsa-miR-155-5p
- hsa-miR-210-3p
- hsa-miR-215-5p
- hsa-miR-331-3p
- hsa-miR-129-1-3p
- hsa-miR-30a-5p
- hsa-miR-103a-3p
- hsa-miR-17-5p
- hsa-miR-100-5p
- hsa-miR-1260b
- hsa-miR-92b-3p
- hsa-miR-141-3p
- hsa-miR-335-5p
- hsa-miR-21-5p
- hsa-miR-30b-5p
- hsa-miR-1-3p
- hsa-miR-204-5p
- hsa-miR-132-3p
- hsa-miR-433-3p
- hsa-miR-148b-3p
- hsa-miR-375-3p
- hsa-miR-615-3p
- hsa-miR-93-3p
- hsa-miR-7-5p
- hsa-miR-124-3p
- hsa-miR-93-5p

microRNA set: GO0046875 ephrin receptor binding
